# Eicosanoid ligand-binding receptors

Organism: Homo sapiens
Source: Harmonizome dataset Reactome Pathways 2024
Set type: pathway
Association: protein-pathway associations from curated pathways
Measurement: association by literature curation

Genes (15):
- CYSLTR1 (cysteinyl leukotriene receptor 1)
- CYSLTR2 (cysteinyl leukotriene receptor 2)
- GPR17 (G protein-coupled receptor 17)
- LTB4R (leukotriene B4 receptor)
- LTB4R2 (leukotriene B4 receptor 2)
- OXER1 (oxoeicosanoid receptor 1)
- PTGDR (prostaglandin D2 receptor)
- PTGDR2 (prostaglandin D2 receptor 2)
- PTGER1 (prostaglandin E receptor 1)
- PTGER2 (prostaglandin E receptor 2)
- PTGER3 (prostaglandin E receptor 3)
- PTGER4 (prostaglandin E receptor 4)
- PTGFR (prostaglandin F receptor)
- PTGIR (prostaglandin I2 receptor)
- TBXA2R (thromboxane A2 receptor)

Link: https://reactome.org/PathwayBrowser/#/R-HSA-391903
